regulation of neuron projection arborization
Drosophila melanogaster, Gene Ontology annotations

Any process that modulates the frequency, rate or extent of the process in which the anatomical structures of a neuron projection are generated and organized into branches.

Identifier: GO:0150011
Synonyms: regulation of neurite arborization; regulation of neurite branching; regulation of neuron projection branching
Parent terms: is a regulation of cell morphogenesis; is a regulation of cell projection organization
Regulates: regulates neuron projection arborization
Child terms with annotated genes: positive regulation of neuron projection arborization (1); negative regulation of neuron projection arborization (5)
Aspect: biological process
Evidence codes: IMP mutant phenotype

Genes annotated directly (1):
- me31B (maternal expression at 31B): involved in, IMP PMID:17178403

Further genes annotated to more specific terms (6):
- 14-3-3epsilon (14-3-3epsilon)
- fry (furry)
- mir-210 (mir-210 stem loop)
- Naus (Nausicaa)
- pav (pavarotti)
- trc (tricornered)
